microRNA set: positive regulation of actin cytoskeleton reorganization (GO:2000251)
Species: Mus musculus
Database: miEAA, GO Annotations indirect mature

microRNAs (29):
mmu-miR-324-3p, mmu-miR-124-3p, mmu-miR-6902-3p, mmu-miR-5101, mmu-miR-15a-5p, mmu-miR-743b-5p, mmu-miR-344e-3p, mmu-miR-467f, mmu-miR-301b-3p, mmu-miR-342-3p, mmu-miR-669c-3p, mmu-miR-1958, mmu-miR-1a-3p, mmu-miR-344d-3p, mmu-miR-330-5p, mmu-miR-149-5p, mmu-miR-466l-3p, mmu-miR-200a-3p, mmu-miR-133a-3p, mmu-miR-24-3p, mmu-miR-377-3p, mmu-miR-218-5p, mmu-miR-466f-3p, mmu-miR-340-5p, mmu-miR-1942,
mmu-miR-466q, mmu-miR-7026-3p, mmu-miR-410-3p, mmu-miR-7008-3p
